# ISL2 (ISL LIM homeobox 2)

Organism: Homo sapiens
Source: ChEA3 tissue library, colon
Content: genes co-expressed with the factor in samples of this tissue

Co-expressed genes (300):
CENPN, DONSON, MED27, KLC2, USP10, PSMD2, GPN3, PRPF31, CCDC86, PRPS1, CHCHD6, DCUN1D5, PSMB6, WRAP53, UBE2T, BCL2L12, UBE2I, PSMB3, MAD2L2, NUDC, EMG1, CLP1, CKS1B, MNAT1, TTC4,
PHB1, TK1, PSMD12, NUP62, AP2S1, CEP131, BCCIP, RPP38, NXPH4, EEF1E1, ZC3HC1, KPTN, UBE2C, RCC1, MALSU1, NOL11, E2F6, NT5C3B, FEN1, TGFBR3L, PIERCE1, SUMO2, RFC5, ZSCAN32, PAFAH1B3,
DDN, GAR1, TRMT10C, TMEM191A, ADISSP, NOLC1, RPP40, BRIX1, ALKBH1, NME2, SNRPB2, EIF3B, MRPS2, PSMC4, PTRH2, DSCC1, ELK1, ALKBH6, CWF19L1, C16orf46, NCDN, SNRPC, TMEM18, NOB1, POLR2F,
ZNF79, CDK2, PCNA, EIF2B2, HNRNPC, TRMT1, RTN4RL2, POLR1C, FBXL13, SNRPA, FAM131C, SF3A3, NUTF2, PRR7, XTBD1, POLR3F, TARDBP, PES1, WDR24, POLD2, TMEM237, NME1, PDCD5, DUSP14, TP73,
GCSH, RFC4, CFAP20, AASDHPPT, ARL3, ODF2, CPSF3, PLRG1, OTX1, OBI1, PSMC3IP, HAGHL, AARSD1, NSUN2, RELL2, GNB1L, CTU2, POLR2E, UBE2S, NBDY, FAM241B, MTFR2, RPL26L1, XRCC6, LIPE,
FAM216A, RPAP3, SLC25A22, ZNF593, FNDC11, UTP4, VCF1, SAAL1, DNAAF3, MND1, RPUSD1, MRPL36, TEX30, MTHFD1, KRT10-AS1, OLA1, CHTF18, DDX56, NHP2, JMJD6, TBL3, TEDC2, STIP1, PFDN4, TMEM121,
BYSL, CDC45, OSGEPL1, PSMB2, PKMYT1, SGO1, MRPL10, L3MBTL2, DTNB, GPR158, DRAP1, ACD, ADRM1, BBLN, PYCR1, CA11, RRM2, TROAP, WDR18, YDJC, SLC68A1, NEIL2, PRMT5, GAPDHS, CCDC137,
TIPIN, PPIE, TNNI3, NAT14, CCNO, CLPB, SURF2, PHLDA2, CENPQ, ACYP1, PCID2, ZNF473, CCT3, RPP30, SSTR5, SNRPE, TOMM5, TIMCC, STPG4, MRPL33, CCT4, FANCG, RRP9, GLRX2, HSBP1,
ADAM21, H2AZ1, CTB-60B18.10, ZNF668, PSMA4, ZIC2, STOML2, RFC2, HIKESHI, NELFCD, SLIRP, RPF2, UCHL3, POLR2D, UQCC6, MRPL40, TWNK, ABCF2, MRPL57, PSMD4, RHEB, RPS5, HROB, ARHGAP19, MKS1,
NUFIP1, LIG1, WBP11, PAIP2, ZW10, MC1R, HAUS5, FOXC1, MELK, INTS13, KNSTRN, NPM3, ZBTB45P1, TMEM161A, DGUOK, MRPS12, INCENP, PLK1, RIN1, FOSL1, STMN1, DOLK, RRP15, TRAIP, ZBTB45,
PRIM1, NTAQ1, MRPL46, PTTG1, TULP3, PEX12, PAPSS1, KREMEN2, DOHH, SEC61A2, CDC20, HDAC2, TEX14BP, PHF13, SNAPC2, CHAC2, TBP, TMED7-TICAM2, LZTS2, ALOX12B, CDT1, CDKN3, FBXL16, ENOPH1, LSM6,
RAET1K, POLR1G, KPNA1, HAUS2, NUP93, LRIF1, ZNRD2, SWI5, HMCES, RRP1, HARS1, BLVRA, RNF216, DCAF13, CILP2, SF3A2, CCNB2, POP7, PINX1, AOC2, MSL3B, COPS7A, LSM1, EBNA1BP2, COPS6
